Organism: Homo sapiens
Source: miEAA, GO Annotations indirect mature

microRNAs (158):
hsa-let-7d-3p, hsa-miR-1205, hsa-miR-1206, hsa-miR-124-3p, hsa-miR-1247-3p, hsa-miR-1267, hsa-miR-1271-3p, hsa-miR-1273h-5p, hsa-miR-1285-3p, hsa-miR-129-5p, hsa-miR-1304-3p, hsa-miR-1306-5p, hsa-miR-142-5p, hsa-miR-149-3p, hsa-miR-15a-5p, hsa-miR-15b-5p, hsa-miR-16-5p, hsa-miR-183-5p, hsa-miR-190a-3p, hsa-miR-193b-3p, hsa-miR-195-5p, hsa-miR-196a-3p, hsa-miR-218-5p, hsa-miR-24-3p, hsa-miR-2861,
hsa-miR-3064-5p, hsa-miR-30b-3p, hsa-miR-30c-1-3p, hsa-miR-30c-2-3p, hsa-miR-3116, hsa-miR-3122, hsa-miR-3155a, hsa-miR-3155b, hsa-miR-3165, hsa-miR-3187-5p, hsa-miR-3191-5p, hsa-miR-326, hsa-miR-330-3p, hsa-miR-330-5p, hsa-miR-340-5p, hsa-miR-3613-3p, hsa-miR-363-3p, hsa-miR-3664-5p, hsa-miR-3665, hsa-miR-367-5p, hsa-miR-3672, hsa-miR-3689a-3p, hsa-miR-3689b-3p, hsa-miR-3689c, hsa-miR-3714,
hsa-miR-378j, hsa-miR-383-3p, hsa-miR-3913-5p, hsa-miR-410-3p, hsa-miR-424-5p, hsa-miR-4284, hsa-miR-4330, hsa-miR-4418, hsa-miR-4423-5p, hsa-miR-4438, hsa-miR-4456, hsa-miR-4470, hsa-miR-4502, hsa-miR-450a-1-3p, hsa-miR-4524a-3p, hsa-miR-454-5p, hsa-miR-4639-3p, hsa-miR-4676-5p, hsa-miR-4680-5p, hsa-miR-4722-5p, hsa-miR-4728-5p, hsa-miR-4736, hsa-miR-4738-3p, hsa-miR-4743-5p, hsa-miR-4766-5p,
hsa-miR-4768-5p, hsa-miR-4772-3p, hsa-miR-4781-5p, hsa-miR-4782-5p, hsa-miR-484, hsa-miR-490-3p, hsa-miR-497-5p, hsa-miR-500a-5p, hsa-miR-501-3p, hsa-miR-5011-5p, hsa-miR-502-3p, hsa-miR-508-5p, hsa-miR-509-3-5p, hsa-miR-509-5p, hsa-miR-5186, hsa-miR-5189-5p, hsa-miR-518c-5p, hsa-miR-541-3p, hsa-miR-545-3p, hsa-miR-548aj-5p, hsa-miR-548at-5p, hsa-miR-548f-5p, hsa-miR-548g-5p, hsa-miR-548p, hsa-miR-548x-5p,
hsa-miR-550a-3-5p, hsa-miR-550a-5p, hsa-miR-5590-3p, hsa-miR-5706, hsa-miR-575, hsa-miR-6077, hsa-miR-6081, hsa-miR-612, hsa-miR-649, hsa-miR-6501-5p, hsa-miR-6504-5p, hsa-miR-6511b-5p, hsa-miR-6512-3p, hsa-miR-6513-5p, hsa-miR-654-5p, hsa-miR-660-3p, hsa-miR-661, hsa-miR-6715b-3p, hsa-miR-6720-5p, hsa-miR-6721-5p, hsa-miR-6749-5p, hsa-miR-6758-5p, hsa-miR-6764-3p, hsa-miR-6774-5p, hsa-miR-6779-5p,
hsa-miR-6780a-5p, hsa-miR-6785-5p, hsa-miR-6788-5p, hsa-miR-6794-3p, hsa-miR-6799-5p, hsa-miR-6807-5p, hsa-miR-6808-5p, hsa-miR-6811-5p, hsa-miR-6817-3p, hsa-miR-6824-3p, hsa-miR-6830-5p, hsa-miR-6838-5p, hsa-miR-6839-5p, hsa-miR-6849-3p, hsa-miR-6856-5p, hsa-miR-6858-3p, hsa-miR-6860, hsa-miR-6864-3p, hsa-miR-6883-3p, hsa-miR-6883-5p, hsa-miR-6890-3p, hsa-miR-6893-5p, hsa-miR-7106-5p, hsa-miR-7151-3p, hsa-miR-744-3p,
hsa-miR-766-3p, hsa-miR-766-5p, hsa-miR-7977, hsa-miR-8055, hsa-miR-8080, hsa-miR-887-5p, hsa-miR-939-3p, hsa-miR-940

microRNA set: U7 snRNA binding (GO:0071209)
